# male germline ring canal formation

Organism: Drosophila melanogaster
Source: Gene Ontology annotations
Aspect: biological process
Evidence codes: IMP mutant phenotype

Formation of the intercellular bridges that connect the germ-line cells of a male cyst.

Genes annotated directly (3):
- polo (polo): involved in, IMP PMID:9813088
- fwd (four wheel drive): involved in, IMP PMID:10934029
- scra (scraps): involved in, IMP PMID:9013326

Identifier: GO:0030726
Parent terms: is a germline ring canal formation; part of spermatogenesis
